Organism: Rattus norvegicus
Source: Alliance of Genome Resources disease annotations
Evidence codes: IDA direct assay; IEA electronic annotation; IEP expression pattern

Associated genes (2):
- Mbp (myelin basic protein): marker, IEP PMID:23614640
- Tnf (tumor necrosis factor): implicated, IDA PMID:15765524 | marker via orthology, IEA based on TNF (Hsa)

Disease: periventricular leukomalacia
Degeneration of white matter adjacent to the CEREBRAL VENTRICLES following cerebral hypoxia or BRAIN ISCHEMIA in neonates. The condition primarily affects white matter in the perfusion zone between superficial and deep branches of the MIDDLE CEREBRAL ARTERY. Clinical manifestations include VISION DISORDERS; CEREBRAL PALSY; PARAPLEGIA; SEIZURES; and cognitive disorders. (From Adams et al., Principles of Neurology, 6th ed, p1021; Joynt, Clinical Neurology, 1997, Ch4, pp30-1)
Identifier: DOID:13088
Synonyms: Cystic Periventricular Leukomalacia; cystic periventricular leukomalacias; Neonatal Cerebral Leukomalacia; Periventricular Encephalomalacia; Periventricular Encephalomalacias; Periventricular Leucomalacia
Parent terms: is a encephalomalacia; is a cerebrovascular disease; is a Premature Infant Diseases
